microRNA set: mir-101
Organism: Gallus gallus
Source: miEAA, miRBase Family precursor

microRNAs (2):
- gga-mir-101-1
- gga-mir-101-2
